abnormality of the epiphyses of the hand
Homo sapiens, Harmonizome dataset HPO Gene-Disease Associations

Any abnormality of the epiphyses of the phalanges or metacarpal bones. (Human Phenotype Ontology, HP_0005924)

Link: http://compbio.charite.de/hpoweb/showterm?id=HP:0005924
Set type: phenotype
Association: gene-phenotype associations by mapping disease genes to disease phenotypes
Measurement: association by data aggregation

Genes (26):
- ATR (ATR checkpoint kinase)
- BMP2 (bone morphogenetic protein 2)
- BMPR1B (bone morphogenetic protein receptor type 1B)
- COL2A1 (collagen type II alpha 1 chain)
- DYM (dymeclin)
- EIF2AK3 (eukaryotic translation initiation factor 2 alpha kinase 3)
- ERCC6 (ERCC excision repair 6, chromatin remodeling factor)
- ERCC8 (ERCC excision repair 8, CSA ubiquitin ligase complex subunit)
- EVC (EvC ciliary complex subunit 1)
- EVC2 (EvC ciliary complex subunit 2)
- FGFR3 (fibroblast growth factor receptor 3)
- FLNA (filamin A)
- GDF5 (growth differentiation factor 5)
- IFT172 (intraflagellar transport 172)
- IHH (Indian hedgehog signaling molecule)
- MGP (matrix Gla protein)
- NKX3-2 (NK3 homeobox 2)
- NPR2 (natriuretic peptide receptor 2)
- PCNT (pericentrin)
- PRKAR1A (protein kinase cAMP-dependent type I regulatory subunit alpha)
- RAB23 (RAB23, member RAS oncogene family)
- RMRP (RNA component of mitochondrial RNA processing endoribonuclease)
- RUNX2 (RUNX family transcription factor 2)
- SALL1 (spalt like transcription factor 1)
- SRCAP (Snf2 related CREBBP activator protein)
- TRPS1 (transcriptional repressor GATA binding 1)
